Organism: Homo sapiens
Source: miEAA, GO Annotations indirect mature

microRNAs (113):
hsa-miR-1-3p, hsa-miR-1238-5p, hsa-miR-1252-3p, hsa-miR-1270, hsa-miR-1273h-5p, hsa-miR-1288-5p, hsa-miR-1305, hsa-miR-149-3p, hsa-miR-153-5p, hsa-miR-1827, hsa-miR-24-3p, hsa-miR-2467-3p, hsa-miR-26b-5p, hsa-miR-30a-5p, hsa-miR-30b-3p, hsa-miR-30c-1-3p, hsa-miR-30c-2-3p, hsa-miR-3122, hsa-miR-3125, hsa-miR-3174, hsa-miR-3190-3p, hsa-miR-335-5p, hsa-miR-3678-3p, hsa-miR-3689a-3p, hsa-miR-3689b-3p,
hsa-miR-3689c, hsa-miR-3689d, hsa-miR-3907, hsa-miR-3910, hsa-miR-3913-5p, hsa-miR-3916, hsa-miR-3940-3p, hsa-miR-3945, hsa-miR-4253, hsa-miR-4327, hsa-miR-4481, hsa-miR-450a-1-3p, hsa-miR-455-3p, hsa-miR-4633-3p, hsa-miR-4640-5p, hsa-miR-4663, hsa-miR-4683, hsa-miR-4726-5p, hsa-miR-4728-5p, hsa-miR-4745-5p, hsa-miR-4755-3p, hsa-miR-4758-5p, hsa-miR-4768-3p, hsa-miR-4785, hsa-miR-4795-5p,
hsa-miR-5003-3p, hsa-miR-514a-3p, hsa-miR-514b-3p, hsa-miR-548a-5p, hsa-miR-548ab, hsa-miR-548ad-5p, hsa-miR-548ae-5p, hsa-miR-548ak, hsa-miR-548am-5p, hsa-miR-548an, hsa-miR-548ap-5p, hsa-miR-548aq-5p, hsa-miR-548ar-5p, hsa-miR-548as-5p, hsa-miR-548au-5p, hsa-miR-548av-5p, hsa-miR-548ay-5p, hsa-miR-548b-5p, hsa-miR-548bb-5p, hsa-miR-548c-5p, hsa-miR-548d-5p, hsa-miR-548h-5p, hsa-miR-548i, hsa-miR-548j-5p, hsa-miR-548k,
hsa-miR-548l, hsa-miR-548o-5p, hsa-miR-548w, hsa-miR-548y, hsa-miR-549a-3p, hsa-miR-559, hsa-miR-5680, hsa-miR-6134, hsa-miR-620, hsa-miR-6499-3p, hsa-miR-6500-5p, hsa-miR-6508-3p, hsa-miR-6513-5p, hsa-miR-6516-5p, hsa-miR-665, hsa-miR-6771-3p, hsa-miR-6779-5p, hsa-miR-6780a-5p, hsa-miR-6785-5p, hsa-miR-6788-5p, hsa-miR-6799-5p, hsa-miR-6826-5p, hsa-miR-6840-3p, hsa-miR-6847-5p, hsa-miR-6851-5p,
hsa-miR-6859-5p, hsa-miR-6862-5p, hsa-miR-6874-5p, hsa-miR-6880-5p, hsa-miR-6883-5p, hsa-miR-6888-5p, hsa-miR-7106-5p, hsa-miR-7112-5p, hsa-miR-7160-5p, hsa-miR-8054, hsa-miR-8077, hsa-miR-887-5p, hsa-miR-98-5p

microRNA set: intracellular lipid transport (GO:0032365)
